Organism: Homo sapiens
Source: GeneSigDB
Tissue: Stomach
Study organism: Human
Platform: Clontech_Atlas_13K
Source paper: PMID 19881313, Table1d1

Genes (22):
- APEX1 (apurinic/apyrimidinic endodeoxyribonuclease 1)
- ATN1 (atrophin 1)
- CALB2 (calbindin 2)
- EEF1B2 (eukaryotic translation elongation factor 1 beta 2)
- HES1 (hes family bHLH transcription factor 1)
- ID2 (inhibitor of DNA binding 2)
- IRF9 (interferon regulatory factor 9)
- LAMP2 (lysosome associated membrane protein 2)
- PCOLCE (procollagen C-endopeptidase enhancer)
- PRR3 (proline rich 3)
- PTPRM (protein tyrosine phosphatase receptor type M)
- RAD23A (RAD23 nucleotide excision repair protein A)
- RPL12 (ribosomal protein L12)
- RPL28 (ribosomal protein L28)
- RPL29 (ribosomal protein L29)
- RPL9 (ribosomal protein L9)
- RPLP1 (ribosomal protein lateral stalk subunit P1)
- RPS12 (ribosomal protein S12)
- RPS15 (ribosomal protein S15)
- TBCE (tubulin folding cofactor E)
- TUFM (Tu translation elongation factor, mitochondrial)
- YWHAZ (tyrosine 3-monooxygenase/tryptophan 5-monooxygenase activation protein zeta)

Signature: Stomach_Nakamura09_22genes
Table 1. Genes Related to the Sensitivity to Carboplatin
